RSL1D1
Homo sapiens, miEAA, miRTarBase mature

microRNAs (66):
hsa-miR-6069, hsa-miR-335-3p, hsa-miR-1827, hsa-let-7e-5p, hsa-miR-4310, hsa-miR-6727-3p, hsa-miR-6855-5p, hsa-miR-4726-3p, hsa-miR-3667-3p, hsa-miR-6809-3p, hsa-miR-6840-3p, hsa-miR-6832-5p, hsa-miR-1976, hsa-miR-4633-5p, hsa-miR-1224-3p, hsa-miR-6832-3p, hsa-miR-7157-5p, hsa-miR-3116, hsa-miR-664a-5p, hsa-miR-6872-3p, hsa-miR-498-5p, hsa-miR-4443, hsa-miR-518c-5p, hsa-miR-16-5p, hsa-miR-30e-3p,
hsa-miR-5571-5p, hsa-miR-6771-3p, hsa-miR-107, hsa-miR-6796-3p, hsa-miR-377-5p, hsa-miR-4279, hsa-miR-30a-3p, hsa-miR-6833-3p, hsa-miR-1281, hsa-miR-1260a, hsa-miR-325, hsa-miR-218-5p, hsa-miR-655-5p, hsa-miR-576-3p, hsa-miR-4753-3p, hsa-miR-1915-3p, hsa-miR-130b-5p, hsa-miR-6747-3p, hsa-miR-6734-3p, hsa-miR-6868-3p, hsa-miR-4794, hsa-miR-411-5p, hsa-miR-6778-3p, hsa-miR-6764-5p, hsa-miR-661,
hsa-miR-193b-5p, hsa-miR-4275, hsa-miR-4307, hsa-miR-516b-5p, hsa-miR-6890-5p, hsa-miR-650, hsa-miR-4768-5p, hsa-miR-3149, hsa-miR-3612, hsa-miR-103a-3p, hsa-miR-6086, hsa-miR-30d-3p, hsa-miR-193b-3p, hsa-miR-1260b, hsa-miR-3170, hsa-miR-4722-3p
